# Mcm3 (minichromosome maintenance complex component 3)

Organism: Mus musculus
Source: RegNetwork

Targets (126):
Asf1b Atad2 Atr Atrip Aurka Aurkb Birc5 Bora Bub1b Ccna2 Ccnb1 Ccnb2 Cdc20 Cdc25c Cdc45 Cdc7 Cdca2 Cdca5 Cdca7 Cdk1 Cdk2 Cdkn1a Cdt1 Cenpa Cenph
Cenpn Cep55 Chaf1a Chek1 Chtf18 Ckap2 Cks1b Cks2 Clspn Dbf4 Dnmt1 Exo1 Ezh2 Fbxo5 Fen1 Fignl1 Gins1 Gins4 H2ax H2bc18 Hirip3 Hmgb2 Kif11 Kif20b Kif22
Kif23 Kif4 Kntc1 Lig1 Lmnb1 Lsm2 Mcm10 Mcm2 Mcm4 Mcm6 Mcm7 Melk Mki67 Mms22l Mre11a Msh6 Nanog Nasp Ncapg Ncapg2 Ncaph Ndc80 Nup133 Nup37 Nup43
Orc1 Orc2 Orc3 Orc4 Orc5 Orc6 Pbk Pclaf Pcna Pimreg Pkmyt1 Plk1 Plk4 Pola1 Pola2 Pold1 Pole Pole2 Prim1 Prim2 Racgap1 Rad54l Rb1 Rcc2 Rfc2
Rfc3 Rpa1 Rpa2 Rpa3 Rrm1 Rrm2 Sgo1 Shcbp1 Skp2 Slbp Smc4 Spag5 Spc25 Spdl1 Timeless Tipin Tk1 Top2a Tpx2 Trip13 Troap Ttk Tyms Ube2c Uhrf1
Zwilch
